Set: HDQP1
Species: Homo sapiens
Database: Harmonizome dataset CCLE Cell Line Gene CNV Profiles
Description: cell line derived from breast (Cancer Cell Line Encyclopedia)
Set type: cell line
Association: gene-cell line associations by copy number variation of gene across cell lines
Measurement: copy number variation by microarray

High copy number (954):
LIFR, STS, OR10H3, OR10H2, CYP4F35P, ANKRD20A5P, MC5R, MIR5190, LDLRAD4-AS1, MIR4526, LRRC30, MIMS1, LAMA1, LINC00668, CEP76, CIDEA, AFG3L2, PRELID3A, RNMT, TUBB6, CEP192, PSMG2, PTPN2, SEH1L, SPIRE1,
MPPE1, CHMP1B, GNAL, NAPG, TXNDC2, TWSG1, APCDD1, IMPA2, RALBP1, PPP4R1, RAB31, NDUFV2, ANKRD12, RAB12, MTCL1, CYP4F3, CYP4F8, PGLYRP2, CYP4F22, LINC00701, RNF126P1, WIZ, MIR1470, RASAL3, AKAP8L,
AKAP8, LOC100192426, RBM4B, SPTBN2, TOP6BL, RCE1, LRFN4, CNIH2, YIF1A, TMEM151A, NDUFB7, MIR639, DNAJB1, CLEC17A, TECR, GIPC1, PTGER1, CXADRP3, POTEC, ZNF519, ARHGAP28, PKN1, VAPA, C18orf61, PIEZO2,
ADGRE5, MIR3976, TMEM200C, MIR4317, LINC01387, TGFBR3L, TIMM44, SNAPC2, CTXN1, FLJ22184, LYPLA2P2, EVI5L, FCER2, CLEC4M, CLEC4GP1, CD209, CLEC4G, OCLN, L3MBTL4, RBM4, GOLGA6L1, OR7C1, ZNF333, MC2R, DNASE2,
ADGRL1, ASF1B, LOC100507373, SAMD1, PRKACA, LOC113230, LDLRAD4, TUBGCP5, NIPA1, CYFIP1, LOC283683, RTBDN, MAST1, GOLGA8S, ELAVL1, CCL25, MIR4508, MKRN3, ZNF490, MAP2K7, LRRC8E, CAMSAP3, XAB2, TRAPPC5, MCEMP1,
RETN, STXBP2, PCP2, PET100, CERS4, MIR3976HG, ADGRE2, OR7A17, OR7A10, OR7A5, GADD45GIP1, RAD23A, DAND5, GCDH, SYCE2, KLF1, FARSA, CALR, ACTN3, CCDC87, CTSF, BBS1, ZDHHC24, AKAIN1, LINC00526,
LINC00667, ZBTB14, EPB41L3, PALM3, IL27RA, RLN3, DCAF15, PODNL1, RFX1, MIR181C, NANOS3, CC2D1A, MIR181D, MIR23A, BRME1, MIR23AHG, MIR24-2, MIR27A, YJU2B, MRI1, C19orf53, ZSWIM4, EPHX3, BRD4, DOCK9,
NOTCH3, ZNF791, SNORD41, FBXW9, MAN2B1, WDR83OS, DHPS, WDR83, WHAMMP3, NIPA2, TNPO2, GET3, TRIR, FBN3, ZNF564, ZNF799, ZNF709, SLIT3, MED4, MED4-AS1, PNPLA6, MCOLN1, HNRNPM, KANK3, NDUFA7,
RPS28, MIR4999, ANGPTL4, RAB11B-AS1, RAB11B, ZNF358, ADAMTS10, MARCHF2, MYO1F, PRAM1, ZNF414, ACTL9, SLC30A5, ZNF317, OR1M1, OR7G2, OR7G1, OR7G3, OR7D2, OR7D4, ZNF558, MUC16, MBD3L1, ZNF266, ZNF177,
OR7E24, ZNF699, ZNF559-ZNF177, ZNF559, HERC2P9, TIMM29, YIPF2, MIR4748, MIR199A1, TMED1, CARM1, C19orf38, PC, ZNF443, SPC24, SMARCA4, AKAP1, PTPRM, DPP3, PELI3, ISY1, ISY1-RAB43, DDX39A, JUNB, BEST2,
HOOK2, PRDX2, RNASEH2A, MIR548AQ, ZNF433, ZNF763, ZNF878, ZNF700, ZNF844, ZNF625, ZNF562, ZNF561-AS1, ZNF561, ZNF812P, ZNF121, ZNF788P, ZNF20, ZNF136, ZNF625-ZNF20, ZNF442, ZNF563, ZNF44, SCPEP1, OR2Z1, LDLR,
ZNF560, CNTNAP5, ZFX, MIR1238, ATG4D, LYL1, NACC1, TRMT1, IER2, STX10, RBM14, CCS, RBM14-RBM4, OR7C2, TEKTL1, SLC1A6, CASP14, NFIX, CACNA1A, CDKN2D, KRI1, ZNF726, AP1M2, ZNF439, LINC03147,
C21orf91-OT1, ZNF69, C21orf91, ZIC4, ZIC1, SYDE1, HACL2, OR1I1, PIN1, UBL5, ZNF426, FBXL12, ZNF846, OLFM2, C3P1, COL5A3, RDH8, SHFL, LINC01549, ARSL, ILF3-DT, ILF3, QTRT1, MIR638, DNM2,
CDK19, SLC22A16, LOC389906, ADGRE3, EPHA3, ACTR3BP5, LINC00999, MIR5009, TSPAN16, PLPPR2, CCDC159, TMEM205, RAB3D, SWSAP1, ACP5, ZNF653, ZNF627, ODAD3, CNN1, ELOF1, ELAVL3, ECSIT, PRKCSH, HAVCR1P1, RGL3,
EPOR, ANGPTL8, DOCK6, KANK2, SLC44A2, ZNF491, ZNF441, ZNF440, CPA3, AGTR1, BTG3, CPB1, CXADR, ZNF823, C11orf86, CD320, ANGPTL6, PPAN-P2RY11, PPAN, SNORD105, P2RY11, SNORD105B, EIF3G, MIR4322, DNMT1,
S1PR2, ICAM3, ICAM4, ICAM5, ZGLP1, TYK2, FDX2, RAVER1, ICAM1, MRPL4, S1PR5, KEAP1, MIR1181, CDC37, ARSH, ARSD, LINC01249, LOC727896, LPIN2, NLGN4X, GOPC, DCBLD1, ZNF833P, CYP4F12, P2RY13,
ZNF254, PRKX, ARHGEF26, MXRA5, LINC01546, ARSF, SIAH2, GPR87, GOLGA8IP, GJD4, PDK3, SUPT20HL1, GYG1, GPR171, P2RY14, COL14A1, HLTF-AS1, HLTF, HPS3, IGSF10, MIR5186, P2RY12, CP, ARHGEF26-AS1, ERICH6,
CPNE9, PDE4A, GYG2, TM4SF4, WWTR1, TM4SF1, TM4SF18, MIR4683, FZD8, MYOM1, CLRN1, CLRN1-AS1, SUPT20HL2, LINC01115, TMEM18, ALKAL2, ACP1, FAM110C, PFN2, LOC646903, RNF13, COMMD2, ANKUB1, LINC01304, SH3YL1,
SEPTIN7P9, SERP1, EIF2A, DHX36, HERC2P2, GPR149, ZNF33A, PXDN, GAS6-DT, MTRNR2L7, GAS6, ZNF33BP1, ZNF248, MYL12A, MYL12B, MED12L, GOLGA8EP, MME, RNF113B, MIR3170, DLGAP1-AS1, TGIF1, ALLC, MYT1L-AS1, ZNF37A,
HSD17B7P2, RPS7, RNASEH1-DT, COLEC11, FLOT2, DHRS13, TSC22D2, ZNF25, SELENOT, SWINGN, TPO, RNASEH1, ADI1, TRAPPC12, LINC00552, GRK1, TMEM255B, GAS6-AS1, ATP4B, CREM, CHAMP1, LOC100507537, LOC100129055, SLC33A1, IPO5,
HERC2P7, GAL, STK24, SLC15A1, SHOX2, RSRC1, CUL2, GMPS, MYT1L, PCCA-AS1, TMTC4, PLCH1, TRIM59, DDX53, TFDP1, H2BC6, H4C4, H2AC7, H4C5, H2BC7, H3C4, KCNAB1-AS2, KCNAB1-AS1, LOC644669, KCNAB1,
PARD3, MFSD1, RARRES1, LXN, GFM1, MIR3919, IQCJ, P2RY1, RAP2B, TESMIN, CDC16, UPF3A, MLF1, ATXN8OS, MIR3156-2, GGACT, DLGAP1, GRTP1, LAMP1, CUL4A, DCUN1D2, SCARNA7, KPNA4, C3orf80, IFT80,
MIR15B, MIR16-2, SMC4, SLC9D1, PTCHD1, SPACA7, SOX1, ZIC5, ZIC2, PCCA, EBF1, ARL14, B3GALNT1, SPTSSB, PPM1L, SSR3, LINC00348, MBNL1, IL12A, MID1, SLC66A1LP, PTX3, TUBGCP3, MIR2681, MIR4705,
NALCN-AS1, ADPRHL1, ARGLU1-DT, LINC00443, ARGLU1, EFNB2, GPR183, GPR18, ITGBL1, MIR4432, MIR3665, POTED, SCEL, LINC00331, ACOD1, BTF3P11, ATP11AUN, NMD3, TIPARP-AS1, TIPARP, LINC00446, MCF2L-AS1, TEX29, ABHD13, SLAIN1,
METTL21C, TPP2, EDNRB, SCHIP1, IQCJ-SCHIP1, FARP1, CCNL1, LINC00881, LINC00880, VEPH1, PROZ, F10, F7, ERCC5, METTL21EP, BIVM-ERCC5, FGF14-AS2, FGF14-IT1, LINC00460, PA2G4P4, DAOA-AS1, DAOA, LINC00886, TMEM14EP, PCID2,
FBXL3, CLN5, LINC00343, MIR4306, FKSG29, NDFIP2-AS1, UBAC2-AS1, MIR623, RBM26-AS1, MYCBP2-AS1, UBAC2, POU4F1, PRR20D, PRR20C, PRR20A, PRR20E, PRR20B, MISO1, ARHGEF7, OBI1, CD99, LINC00102, CD99P1, KCTD12, SUCNR1,
XG, KLHL1, MYCBP2, LIG4, AKAP17A, ASMT, BIVM, POGLUT2, LRTM3, TEX30, VTI1A, CPT1A, ARL15, LEKR1, ZNF623, ING1, ANKRD10, PRECSIT, SLC10A2, RBM26, PTGER4, MIR548AS, CTAGE11P, MRPL21, UCHL3,
MROH2B, TTC33, SNORD72, LOC100506548, RPL37, LINC00381, PRKAA1, CARD6, EEF1A1, SLC17A5, ANKRD30B, RAP2A, LINC00347, RASA3, NDFIP2, CLYBL, PUF60, NRBP2, ZBED1, DHRSX, MIR937, CD109, SCRIB, DDX43, OOEP,
KHDC3L, LMO7DN, RIMOC1, FBXO4, SPRY2, MYO16-AS1, CCL28, HMGCS1, LINC00685, RNU6-53P, SELENOP, LINC01192, SACK1H, MIR4664, IQANK1, LINC00470, EIPR1, C7, PLCXD3, MIR548AJ2, ADCYAP1, NAXD, CARS2, LMO7, RNF182,
EPPK1, KHDC1, DPPA5, CGAS, LOC153684, LOC648987, LOC100132356, TNFSF13B, NIM1K, ANXA2R, ZBTB35, CSF2RA, IL3RA, CRLF2, MIR3690, ASMTL-AS1, SLC25A6, OXCT1, MBNL2, LINC00550, CCDC152, DAB2, GHR, C9, HSF1,
SCX, TMEM267, BOP1, RAB20, DGAT1, SCRT1, CATSPERQ, C5orf34, PPP2R3B, PAIP1, MIR661, KCNIP1, MIR1276, KLHL25, LINC02878, CCDC166, MAPK15, MYO16, MTO1, OBI1-AS1, MRPS30, IRS2, TBC1D4, METTL4, COL4A1,
NDC80, EXOSC4, NALCN, MAF1, SHARPIN, WDR97, CYC1, SPATC1, GRINA, GPAA1, PARP10, OPLAH, MZT1, COL4A2-AS1, P2RY8, ASMTL, CBX3P2, PPP1R16A, FBXL6, SLC52A2, SNTG2, ZNF34, ZNF251, COL4A2, LRRC14,
RECQL4, ARHGAP39, SLC33A2, C8orf82, LRRC24, GPT, ECT2, DACH1, FYB1, SHOX, SPATA16, BORA, DIS3, NCEH1, MIR3156-3, CARMIL1, NSUN3, LINC00359, ZNF707, PLEC, SLC39A4, VPS28, CPSF1, MIR1234, MIR939,
ADCK5, TONSL, DHFR2, COMMD6, C8orf33, MROH1, TM9SF2, NALF1, HGH1, ZNF517, RPL8, COMMD5, ZNF7, YES1, EMILIN2, ZNF250, OXGR1, RICTOR, CD248, MIR3650, EVPL, TMEM212, FOXH1, GHSR, TNFSF10,
NNT, SRP68, KIFC2, ZNF16, STX19, ARL13B, PLD1, FGF14, DLGAP1-AS5, TMED10P1, ZNF252P-AS1, KLF12, PIBF1, FGF10, IGHMBP2, ZNF252P, ANKRD30A, SLC29A2, B3GNT1, RIN1, BRMS1, SERPINI2, ZSCAN21, ZNF3, ENOSF1,
DZIP1, CLDN10-AS1, RPL22L1, EIF5A2, CLDN10, HS6ST3, OSMR, MIR551B, DLGAP1-AS3, MAGEB18, MAGEB6, ZFTRAF1, ZBBX, PDCD10, CCNY, UGGT2, MIR569, GPR180, LRRC77P, DNAJC3, SMCHD1, WDR49, NPAS4, MRPL11, MIR3664,
DNPEP, C6, DCT, TGDS, SLC2A2, SOX21, BCHE, TNIK, GPC6-AS2, MRGPRD, SERPINI1, GOLIM4, SLC45A2, RXFP3, LOC340113, TARS1, KLF5, ABCC4, FNDC3B, NPR3, SUB1, ADAMTS12, MCF2L, LSP1P3, EGFEM1P,
SLC7A14, AMACR, C1QTNF3, CAT, PRB1, MIR4279, MTMR12, HCN1, CDH6, GDNF, MRGPRF, DROSHA, C5orf22, ZFR, IL7R, GPC5-AS1, CLDN11, ELF5, SPEF2, LOC646719, SLC1A3, CPLANE1, NUP155, NIPBL, PROS1,
EHF, SKIL, EPHA6, CAPSL

Low copy number (879):
NINL, TRIP4, NDUFA6-DT, PCLAF, ABHD12, LOC284798, CSNK1G1, TTC28, CST7, ACSS1, NANP, GINS1, ZNF337, FAM182B, APMAP, PYGB, VSX1, RANBP17, CYP2D7, ENTPD6, CYP2D6, PARD3B, ZNF609, TLX3, GCGR,
P4HB, MCRIP1, PPP1R27, ARHGDIA, MAFG, MAFG-AS1, ALYREF, SIRT7, PYCR1, PCYT2, NPB, SLC25A10, ANAPC11, MYADML2, NOTUM, MRPL12, HGS, STRA13, ASPSCR1, MYOF, GPS1, DCXR, DUS1L, RAC3, LRRC45,
EIF4ENIF1, USP48, CYP1B1-AS1, TBL1X, CD28, CXCR2P1, RUFY4, EEF1B2, SNORA41, SNORD51, LOC200726, ADAM23, CCNYL1, CRYGB, CRYGC, CRYGD, METTL21A, MIR4775, FZD5, PLEKHM3, MYL1, IDH1-AS1, IDH1, CMKLR2, RPE,
CRYGA, MAP2, MIR3130-2, MIR3130-1, FASTKD2, NDUFS1, GCSHP3, LOC100134868, MIR663A, MIR663AHG, NCOR1P1, ACADL, KANSL1L, FAM182A, RFNG, LINC01278, LINC00654, ICOS, CTLA4, LOC100130451, INO80D, RB1-DT, LOC100631378, ATIC, TNS1,
FN1, RPL37A, IGFBP5, PECR, LINC01963, TMEM169, XRCC5, RNU6-67P, MIR4776-1, MIR4776-2, NRP2, CREB1, MDH1B, PTH2R, CPO, ZDBF2, PIKFYVE, FASN, ECE1, C2orf80, CYP20A1, RAPH1, ARHGEF9, MIR548F2, LYPD8,
LINC00607, OR2G6, IGFBP2, TNP1, OR14I1, LANCL1, LOC100507443, MIR2355, UNC80, SSTR1, CLEC14A, ABI2, OR2T29, VWC2L-IT1, ARHGEF18, BARD1, IKZF2, VWC2L, OR2T1, OR2T6, OR14C36, OR2M7, SMARCAL1, TUNAR, CPS1-IT1,
CPS1, PGBD2, ZNF692, ZNF672, HSDL2, MIR3124, SYNDIG1, XRCC6P5, DIRC3, KLK2, OR2T4, HBA2, HBM, HBA1, HBQ1, POLR3K, SNRNP25, LARGE1, TSNAX, LINC00582, SHISA6, SH3BP5L, PTBP3, ARHGEF15, SLC25A35,
RANGRF, RPL26, RNF222, KRABD2, LOC100128288, ITSN1, LUC7L, MPG, MGC12916, CDRT15, VAMP2, TMEM107, BORCS6, MIR4521, CNTROB, SPDYE4, CCDC42, TRAPPC1, KCNAB3, MFSD6L, LOC284023, CHD3, SCARNA21, NAA38, CYB5D1,
TMEM88, KDM6B, RPL29P2, SYK, NDEL1, ABCA12, MREG, HBZ, APOBEC3A, RHBDF1, MYH10, PER1, AURKB, HES7, MIR4314, ALOX12B, GUCY2D, ALOXE3, PIK3R5, CDRT15P1, PFAS, PIK3R6, COX10, MIR4731, PDIA2,
ARHGDIG, ZFAND5, FLJ20518, ALDH1A1, GDA, MAMDC2-AS1, CFAP95-DT, PTAR1, SMC5-DT, ZNF281, NPRL3, ADPRM, SCO1, MAGOH2P, MYH3, RGS18, ASCL5, KLHL12, TMEM183A, RABIF, ADIPOR1, CYB5R1, PCAT6, MGAT4EP, CFHR2,
ADORA1, SNORA77, LINC00260, CDRT7, LAX1, CHI3L1, CHIT1, BTG2, BTG2-DT, PRELP, LINC00324, ZC3H11A, OPTC, ZBED6, FMOD, CTC1, ALOX15B, FEM1A, CFAP52, MIR4735, COX10-DT, DDX59, SNRPE, PTPN7, GPR37L1,
ARL8A, MIR204, LINC00628, KDM5B, C9orf57, MYH1, KLF9, SMC5, CCNQP1, ELAC2, TMEM220, LGR6, PTPRVP, UBE2T, ASPM, ZBTB41, TMEM9, GPR25, INAVA, CACNA1S, KIF21B, PKP1, IGFN1, CDRT4, LOC148709,
LAD1, C1orf53, LHX9, MIR181A1, MIR181B1, LINC00639, MYOG, HS3ST3B1, ATP2B4, PIRT, TMEM238L, MDM4, GLP2R, RGS11, KIF14, CAMSAP2, REN, GOLT1A, ETNK2, KISS1, PMP22, LINC00303, SOX13, ZNF75D, PHLDA3,
PGM5-AS1, PIK3C2B, CEMIP2, MYH4, TMEM81, RBBP5, LINC00862, TMCC2, CFH, RPS10P7, MIR5191, F13B, ABHD17B, TNNT2, TNNI1, PTPRC, ATP6V1G3, PABIR1, TVP23C, PRKACG, TEKT3, FAM234A, AXIN1, BANCR, ENTREP1,
ANXA1, SLC45A3, LEMD1-AS1, NUCKS1, SLC60A1, ELK4, CDK18, LOC284578, NUAK2, TMEM252, RGS21, LOC284581, RAB29, SLC41A1, DSTYK, C9orf85, CFAP95, CNTN2, PPP1R12B, OR2T5, SHISA4, KCNT2, LINC00670, MYBPH, NR5A2,
PXN-AS1, PLA2G1B, SIRT4, PXN, RNPEP, LRRN2, PPFIA4, ELF3, DNAH2, MARCHF4, MIR135B, BICDL1, MYH13, KLHDC8A, MYH2, RGS13, PGM5, RGS1, SLC26A9, PM20D1, OR2T35, TIMM17A, RPLP0, RAB35, IPO9,
MIR1231, CRB1, CFHR5, MYOCD, DYTN, DHRS7C, MSI1, MIR1178, PRKAB1, RPL6, ZNF84, RCVRN, ZNF140, LEMD1, RGS2, RUMY1, BRINP3, MIR4498, RFC5, PEBP1, OAS1, CFAP73, SLC8B1, RITA1, DDX54,
DRC10, TPCN1, LHX5, NEK7, SDSL, SDS, MYH8, TRIAP1, COX6A1, SRSF9, GATC, NRAV, DYNLL1, ANKRD36B, STX8, HRK, MIR4472-2, OR2T34, NAA25, ERP29, TMEM116, TRAFD1, GLRX2, AVPR1B, SNORA49,
TJP2, HNF1A-AS1, HNF1A, LMOD1, NEGR1-IT1, ACADS, UNC119B, MIR4700, MLEC, WSB2, NAV1, VSIG10, MIR1278, LOC100130238, EP400P1, DDX51, GALNT9, NOC4L, DTX1, OAS3, OAS2, RPH3A, PLBD2, RASAL1, SUDS3,
DENND1B, PHETA1, SDK1, POP5, USP43, RNF10, HSPB8, LINC00173, MAP1LC3B2, ADAM1A, LRCOL1, CAMKK2, RO60, FCMR, IL24, FCAMR, PIGR, SRGAP2, TCTN2, USP30-AS1, OASL, CABP1, SNRNP35, RILPL1, MIR3908,
DDX55, TMED2, RILPL2, KMT5A, HECTD4, FBXO21, SH2B3, CUX2, FBRSL1, COQ5, ALKBH2, TVP23C-CDRT4, TMEM233, ZNF10, SPRING1, MAPKAPK5-AS1, ALDH2, TBX3, P2RX4, DYRK3, RASSF5, YOD1, PFKFB2, CD55, C4BPA,
C4BPB, IL10, IKBKE, PPP1R15B, HS3ST3A1, UCHL5, EP400, MMP17, SFSWAP, PUS1, USP30, NTN1, SPPL3, KLF7, GCN1, RAN, ARL6IP4, OGFOD2, MIR4304, CDK2AP1, MTRFR, PTPN11, EIF2B1, NOS1, C1orf116,
MYL2, VHRT, MIR181A1HG, CCDC60, MIR620, ZNF26, FOXN4, RB1, UNG, KCTD10, LINC00934, MAPKAPK5, FXN, TBX5, TBX5-AS1, ANAPC5, RNFT2, ATP6V0A2, IL20, P2RX2, RHEX, P2RX7, DISC1, TSNAX-DISC1, DAO,
SVOP, ULK1, C12orf43, LINC01347, NFASC, STX2, ZNF605, PITPNM2, LOC100507091, MPHOSPH9, ZNF268, PPP1CC, UBE3B, MMAB, FBXW8, GIT2, LOC440704, ACAD10, TRPM3, CSRP1, MAPKAPK2, CR2, IL19, HVCN1, TCTN1,
ISCU, SART3, FICD, TMEM119, SELPLG, CORO1C, ARHGAP44, SYT2, ANAPC7, ARPC3, RAD9B, ATP2A2, FAM216A, VPS29, GPN3, SBNO1, PAH, LINC00485, GTF2H3, IFT81, ANKRD13A, C12orf76, CCDC63, ASCL1, MVK,
MLXIP, APPL2, NOPCHAP1, TMEM263, MIR4497, CRY1, RIC8B, FAM222A-AS1, FAM222A, TCHP, BRAP, CD34, GNPTAB, MORN3, URB2, PPTC7, C12orf75, SSH1, MIR744, LINC01257, ZNF18, ABCB9, HNRNPU, SPAG16, DRAM1,
SYCP3, TMC1, DNAH9, HCFC2, MED13L, ORAI1, TCP11L2, MTERF2, B3GNT4, DIABLO, VPS33A, TRPV4, LOC100505978, GLTP, ZBTB18, MIR29B2, LOC148696, MIR29C, PSMD9, SETD1B, LINC01089, CCDC92, LOC392196, ZNF705D, RNF34,
FZD10, FZD10-AS1, PGAM5, MIR205HG, MIR205, COX20, RBM34, SNRPD2P2, EXOC8, LOC149373, GNPAT, SPRTN, SPIC, WASHC3, IGF1, ADSS2, LINC01132, PGBD5, C12orf42, MIR3652, TDG, HSP90B1, UQCC6, NFYB, GLT8D2,
NT5DC3, SRD5A2, IL31, MIR5188, UBC, DHX37, WASHC4, CKAP4, TRAF3IP3, C1orf74, IRF6, BCL7A, MIR3922, PCDHA11, HSD11B1, G0S2, LINC01341, LINC02817, HPD, RHOF, ZNF664, DNAH10, LOC100190940, PIWIL1, MIR4753,
VN1R5, MIR3916, AHCTF1, CLIP1-AS1, CLIP1, CHFR, FSAF1, TRIM67, LINC01354, UTP20, ARL1, SLC17A8, PMCH, NUP37, MYBPC1, SPMIP3, DESI2, MIR1537, CAPN9, C1orf198, IRF2BP2, COA6, PRDM4, ASCL4, PWP1,
WSCD2, LOC728739, LRRC43, MIR664A, SNORA36B, MIR194-1, MIR215, IARS2, TMEM120B, ERO1B, SLC41A2, NID1, NUAK1, ALDH1L2, CIT, RFX4, LOC100287944, HLX, RFLNA, SLC9A7P1, PLXNA2, SERTAD4, SERTAD4-AS1, DRC8, LYPLAL1,
LINC00467, LINC02897, ZNF669, B3GALNT2, AACS, SCCPDH, OR2W3, OR2T8, OR2M1P, MIR4677, OR2AK2, OR2M5, OR2L8, GOLGA3, LINC01139, ZNF496, TTC13, FAM89A, MIR1182, ARV1, OR2W5, GCSAML-AS1, OR2C3, OR2B11, ZNF695,
AGT, MIR4671, CMKLR1, LINC00939, MIR4260, NENF, METAP2, HAL, ELK3, ZCCHC8, BATF3, OR2T2, GAS2L3, CHPT1, LYST, LINC00184, NEK2, LINC00943, EXO1, SRRM4, SLC30A10, BPNT1, HEATR1, LGALS8-AS1, EDARADD,
MIR331, MIR3685, PLEKHA6, MIR4303, OR13G1, OR6F1, PACC1, PPP2R5A, SNORA16B, LOC339529, UTP25, LINC00210, LOC643770, TMPO-AS1, CD46, OR14A16, OR11L1, RD3, TRAF5, ZNF670, ZNF124, USP17L7, TBCE, TGFB2-AS1, RRP15,
OR2L2, KDM2B, ANKLE2, GGPS1, USP17L2, MIR1251, ARID4B, DEPDC4, CHML, SCYL2, RSRC2, NLRP3, BCL11B, FAM66D, LOC255654, DTL, MIR3122, GRM8, USP44, LTA4H, CCDC38, GNG4, GARIN4, ATF3, PARPBP,
OR2G3, GCSAML, OR2G2, SLC30A1
